# complement component C3a binding

Organism: Mus musculus
Source: Gene Ontology annotations
Aspect: molecular function
Evidence codes: IEA electronic annotation; ISO sequence orthology

Binding to a C3a product of the complement cascade.

Genes annotated directly (2):
- C3ar1 (complement component 3a receptor 1): enables, ISO
- Phb1 (prohibitin 1): enables, IEA; ISO

Identifier: GO:0001850
Parent terms: is a complement binding
